Phenotype: Subdural hygroma
Species: Homo sapiens
Database: Human Phenotype Ontology gene annotations
Description: Accumulation of cerebral spinal fluid in the subdural space.
Identifier: HP:6001070
Parent terms: is a Abnormal meningeal morphology

Genes with this phenotype in their diseases (1):
- WDR19 (WD repeat domain 19): cranioectodermal dysplasia 4 (OMIM:614378)

Genes in whose patients this phenotype was looked for and not seen (1):
- ZFX (zinc finger protein X-linked): intellectual developmental disorder, X-linked, syndromic 37 (OMIM:301118, 0/13)
